Disease: autosomal dominant nonsyndromic deafness 20
Species: Homo sapiens
Database: Alliance of Genome Resources disease annotations
Description: An autosomal dominant nonsyndromic deafness that is characterized by postlingual onset with high frequency progressive hearing loss and has material basis in mutation in the ACTG1 gene on chromosome 17q25.
Identifier: DOID:0110550
Synonyms: autosomal dominant deafness 20; AUTOSOMAL DOMINANT NONSYNDROMIC HEARING LOSS 20; Deafness, autosomal dominant 20/26; DFNA20; DFNA26
Parent terms: is a autosomal dominant nonsyndromic deafness
Evidence codes: IAGP association of genotype and phenotype; IEA electronic annotation

Associated genes (9):
- POTEKP (POTE ankyrin domain family member K, pseudogene): implicated via orthology, IEA based on ACT1 (Sce)
- ACTA1 (actin alpha 1, skeletal muscle): implicated via orthology, IEA based on ACT1 (Sce)
- ACTG1 (actin gamma 1): implicated via orthology, IEA based on ACT1 (Sce) | implicated, IAGP
- ACTG2 (actin gamma 2, smooth muscle): implicated via orthology, IEA based on ACT1 (Sce)
- ACTB (actin beta): implicated via orthology, IEA based on ACT1 (Sce)
- ACTC1 (actin alpha cardiac muscle 1): implicated via orthology, IEA based on ACT1 (Sce)
- ACTA2 (actin alpha 2, smooth muscle): implicated via orthology, IEA based on ACT1 (Sce)
- ACTL7A (actin like 7A): implicated via orthology, IEA based on ACT1 (Sce)
- ACTBL2 (actin beta like 2): implicated via orthology, IEA based on ACT1 (Sce)
